Relations of Homo sapiens THSD7B in curated interaction databases, through Pathway Commons

THSD7B interacts with AQP6 (IntAct/BioGRID) [PMID 32296183]; ARL13B (IntAct/BioGRID) [PMID 32296183]; CISD2 (IntAct/BioGRID) [PMID 32296183]; DARS2 (IntAct/BioGRID) [PMID 32296183]; FAM209A (IntAct/BioGRID) [PMID 32296183]; FKBP7 (IntAct/BioGRID) [PMID 32296183]; GJA8 (IntAct/BioGRID) [PMID 32296183]; GPR101 (IntAct/BioGRID) [PMID 32296183]; GPR152 (IntAct/BioGRID) [PMID 32296183]; GPR37L1 (IntAct/BioGRID) [PMID 32296183]; H3-4 (IntAct/BioGRID) [PMID 30021884]; HSPD1 (IntAct/BioGRID) [PMID 30021884]; KCNJ6 (IntAct/BioGRID) [PMID 32296183]; KIR3DL1 (IntAct/BioGRID) [PMID 32296183]; LYVE1 (IntAct/BioGRID) [PMID 32296183]; MFSD14B (IntAct/BioGRID) [PMID 32296183]; MTIF3 (IntAct/BioGRID) [PMID 32296183]; PEX12 (IntAct/BioGRID) [PMID 32296183]; PIGP (IntAct/BioGRID) [PMID 32296183]; PLEKHO1 (IntAct/BioGRID) [PMID 32296183]; RANBP10 (IntAct/BioGRID) [PMID 12421765]; SLC14A1 (IntAct/BioGRID) [PMID 32296183]; SLC30A8 (IntAct/BioGRID) [PMID 32296183]; SPACA1 (IntAct/BioGRID) [PMID 32296183]; STOM (IntAct/BioGRID) [PMID 32296183].
THSD7B interacts with SYT2 (IntAct/BioGRID) [PMID 32296183]; TMX2 (IntAct/BioGRID) [PMID 32296183].